Set: Leukotriene Effect on Airway Smooth Muscle Response
Species: Homo sapiens
Database: Enrichr library Elsevier Pathway Collection
Set type: genes taking part in a curated pathway
Resource: http://www.transgene.ru/disease-pathways/

Genes (19):
BRAF, CNN1, CYSLTR1, CYSLTR2, ITPR1, MAP2K1, MAP2K2, MAP2K6, MAP3K1, MAPK1, MAPK14, MAPK3, MYLK, PLCB1, PPP1R14A, RAF1, RASGRF1, RHOA, ROCK1
